female meiosis chromosome segregation
Mus musculus, Gene Ontology annotations

The cell cycle process in which genetic material, in the form of chromosomes, is organized and then physically separated and apportioned to two or more sets during the meiotic cell cycle in a female.

Identifier: GO:0016321
Parent terms: is a meiotic chromosome segregation; part of female meiotic nuclear division
Child terms with annotated genes: female meiosis chromosome separation (4)
Aspect: biological process
Evidence codes: IBA biological aspect of ancestor; IDA direct assay; IMP mutant phenotype

Genes annotated directly (5):
- Meikin (meiotic kinetochore factor): acts upstream of or within, IMP PMID:25533956 | involved in, IBA
- Mlh1 (mutL homolog 1): acts upstream of or within, IMP PMID:25533956
- Plk1 (polo like kinase 1): acts upstream of or within, IMP PMID:25533956
- Sycp3 (synaptonemal complex protein 3): involved in, IDA PMID:12004129
- Ttk (Ttk protein kinase): acts upstream of or within, IMP (occurs in oocyte; happens during female meiosis I) PMID:21558374

Further genes annotated to more specific terms (3):
- Ncaph (non-SMC condensin I complex, subunit H)
- Top2a (topoisomerase (DNA) II alpha)
- Ncaph2 (non-SMC condensin II complex, subunit H2)
